Organism: Xenopus laevis
Source: Gene Ontology annotations
Aspect: cellular component
Evidence codes: IEA electronic annotation; ISS sequence or structural similarity

Genes annotated directly (2):
- fmr1.L (fragile X messenger ribonucleoprotein 1 L homeolog): located in, ISS
- fmr1.S (fragile X messenger ribonucleoprotein 1 S homeolog): located in, ISS

Genes annotated directly: located in, IEA (11):
- gphn.L (gephyrin L homeolog)
- prkcg.S (protein kinase C gamma S homeolog)
- cyp46a1.2.L (cytochrome P450 family 46 subfamily A member 1, gene 2 L homeolog)
- tanc1.L (tetratricopeptide repeat, ankyrin repeat and coiled-coil containing 1 L homeolog)
- ncdn.S (neurochondrin S homeolog)
- tanc2.L (tetratricopeptide repeat, ankyrin repeat and coiled-coil containing 2 L homeolog)
- cyp46a1.3.L (cytochrome P450 family 46 subfamily A member 1, gene 3 L homeolog)
- cyp46a1.L (cytochrome P450 family 46 subfamily A member 1, gene 1 L homeolog)
- tanc1.S (tetratricopeptide repeat, ankyrin repeat and coiled-coil containing 1 S homeolog)
- gphn.S (gephyrin S homeolog)
- prkcg.L (protein kinase C gamma L homeolog)

Further genes annotated to more specific terms (204):
cttn.S asic1.L gper1.L grik2.S shisa9.L pcdh8.2.L gabbr1.S shank3.S abhd17a.L shank2.L gabrg2.L gabra5.S lrfn3.S pcdh8.S nectin3.S gabra2.S grik4.S chrm4.L faim2.L chrm5.S insyn1.S chrm2.L faim2.S syndig1.S arhgap32.L
dbnl.S gopc.L clstn2.S neurl1.L pick1.S ank3.L chrm2.S inpp4a.S shank3.L dtnbp1.S elfn2.L asic1.S bcr.S gabrr2.L plppr4.S gpm6a.S tamalin.L inpp4a.L abhd17c.L kctd12.S abhd17b.L glra3.L palmd.S gper1.S palm.L
atad1.L chrna1.L gria1.L chrm5.L chrna7.S grin1.L abhd17c.S dag1.S gopc.S atp6ap2.S grin2b.S kctd8.S gria4.L chrm4.S musk.S ncs1.L gria3.L ptprs.S glrb.S grik2.L grik5l.L homer1.S dbnl.L pdlim4.L homer2.S
arhgap44.L dnaja3.L eps8.L dnm2.L chrna1.S chrnd.L lrrtm1.L clstn3.L ptprd.S gria2.L rapsn.S farp1.S abhd17a.S gabra5.L gabra6.S chrm1.S chrne.L pdlim4.S dtnbp1.L pten.L strn.S grin2b.L kctd16.L lrrtm3.L cttnbp2.L
cacna1c.S neurl1.S dnaja3.S rapsn.L glra2.S chrng.L htr3b.L ptprd.L klhl17.S lin7c.L htr3a.L chrna4.S nr1d1.L lrrtm1.S utrn.L zdhhc15.L dagla.S adcy8.S cttn.L gabrb3.S chrna2.S chrnb1.L dagla.L iqsec3.S homer2.L
atad1.S grik5l.S homer1.L rph3a.S chrna1.2.L nectin3.L grin2a.L chrnb3.L iqsec3.L glrb.L palmd.L chrna2.L gabrb1.L abr.L dmd.1.L gria1.S pick1.L glra3.S ncs1.S kctd12.L grik5.S chrm1.L ube3b.S ophn1.L grin2c.L
tenm2.L pcdh8.L gabra2.L arhgef9.L adcy8.L dnm2.S glra2.L pcdh8l.S lin7c.2.L chrnb2.S cdk5.L grin1.S chrna4.L gabbr1.L eps8.S trpv1.S grin2a.S pten.S insyn1.L lrfn3.L syndig1.L abr.S gabrr2.S clstn3.S plppr4.L
elfn1.S grid2.S gpr158.L chrnb3.S itgb3.L chrna7.L kcnb1.S elfn1.L gabrb2.L nos1.L mpdz.L dag1.L gabrb3.L dnm1.S chrm3.L abhd17b.S palm.S elfn2.S pcdh8.2.S igsf21.L trpv1.L gpm6a.L shank2.S lrrc7.L homer3.L
tamalin.S shisa9.S atp6ap2.L arhgap44.S

GO term: postsynapse
The part of a synapse that is part of the post-synaptic cell.
Identifier: GO:0098794
Parent terms: is a cellular anatomical structure; part of synapse
Child terms with annotated genes: dendritic spine (47); postsynaptic membrane (133); postsynaptic specialization (75)
